Organism: Xenopus tropicalis
Source: Gene Ontology annotations
Aspect: biological process
Evidence codes: IBA biological aspect of ancestor

Genes annotated directly (1):
- sash3 (SAM and SH3 domain containing 3): involved in, IBA

Further genes annotated to more specific terms (2):
- hmces (5-hydroxymethylcytosine binding, ES cell specific)
- tp53bp1 (tumor protein p53 binding protein 1)

GO term: positive regulation of immunoglobulin production
Any process that activates or increases the frequency, rate, or extent of immunoglobulin production.
Identifier: GO:0002639
Synonyms: up regulation of immunoglobulin production; up-regulation of immunoglobulin production; upregulation of immunoglobulin production
Parent terms: is a regulation of immunoglobulin production; is a positive regulation of production of molecular mediator of immune response
Regulates: positively regulates immunoglobulin production
Child terms with annotated genes: positive regulation of isotype switching (2)
